mitochondrial complex IV deficiency nuclear type 23
Homo sapiens, Alliance of Genome Resources disease annotations

A cytochrome-c oxidase deficiency disease characterized by infantile onset encephalopathy that has material basis in homozygous mutation in the COX11 gene on chromosome 17q22.

Identifier: DOID:0070485
Synonyms: MC4DN23
Parent terms: is a autosomal recessive disease; is a cytochrome-c oxidase deficiency disease
Evidence codes: IAGP association of genotype and phenotype; IEA electronic annotation

Associated genes (1):
- COX11 (cytochrome c oxidase copper chaperone COX11): implicated, IAGP | implicated via orthology, IEA based on COX11 (Sce)
